GO term: osmosensory signaling via phosphorelay pathway
Species: Candida tropicalis MYA-3404
Database: Gene Ontology annotations
Description: The series of molecular signals generated in response to osmotic change, as mediated through a phosphorelay system. In S.cerevisiae, the osmosensor is the histidine kinase Sln1.
Identifier: GO:0007234
Synonyms: osmolarity sensing via two-component system; osmolarity signaling pathway via two-component system; osmolarity signalling pathway via two-component system; osmosensory signalling pathway via two-component system; signal transduction during osmotic stress via two-component system
Parent terms: is a phosphorelay signal transduction system; is a osmosensory signaling pathway
Aspect: biological process
Evidence codes: IEA electronic annotation

Genes annotated directly (2):
- SLN1 (Sln1p): acts upstream of or within, IEA
- YPD1 (Ypd1p): acts upstream of or within, IEA
